AEBP2 (AE binding protein 2)
Homo sapiens, ChEA3, GTEx co-expression library

Content: the 300 genes whose expression follows the factor's most closely across GTEx samples

Co-expressed genes (300):
JAG1, YAP1, PLS3, GNG12, NOTCH3, ATP10D, VGLL4, ACTN4, PAWR, ATL3, JAK2, CFAP97, FOXC1, SMAD5, TMEM43, MPP7, TBX18, ATF7, NTF3, COL14A1, KCTD10, ZNF649, CPED1, MBNL1, KLF8,
ESYT2, EEA1, NAB1, RNF217, TWSG1, HAUS7, ANTXR1, RBM27, CCDC3, TASP1, SEPTIN10, PITPNB, ATXN3, SS18, ROCK1, FTX, SEC24B, PLXDC2, MCAM, BARD1, NBEAL1, KIAA1671, ATP7A, RNF180, MIB1,
WTIP, LDLRAD2, RTL8B, IQGAP1, RSF1, ADIRF, FLNA, FOXC2, CTTNBP2NL, KCTD9, SNX33, CDC73, UBA2, CHSY3, ITGB5, ACTA2, PIAS3, TMEM237, OCA2, CDYL, FOXN3, SPIN4, STK38L, SP3, MTMR8,
SMURF1, PBRM1, FBXL3, SPOPL, AFF4, PRKG1, FZD6, LSM14A, MID2, ZNF136, LINC01265, DENND4C, SNX9, IRF2BP2, RGS5, MYO1E, DSTN, CSRP2, KMT2E, C1QTNF7, HCCAT5, TULP3, TMEM117, RSU1, C11orf58,
FHL5, ZNF654, TRIP6, PROKR1, EVC2, FBXO42, CLIC4, ESD, RASL12, THUMPD2, ECM2, SERTAD2, COL18A1, BCOR, POGLUT3, CRTC3, TBXA2R, LINC00310, CWF19L2, COL8A2, HOTAIR, CWC22, MORC3, ZFHX3, GULP1,
CCDC102A, MSC-AS1, MEGF6, PUM1, CRIP1, AMIGO2, ARID1B, CRTAP, ADAMTS9-AS2, ATAD2B, LINC02398, NCK1, PABIR1, FBXO28, CNOT2, LETR1, ACTA2-AS1, CCDC6, PKD2, VPS26A, CTDSPL2, SMARCE1, MYO1D, TEX41, LINC01139,
BMPR1A, MLST8, CSNK1A1, RASSF9, ROR1, TAGLN, NOTCH2, LINC00670, LTBP1, SUSD5, TRABD2B, MIER1, TMTC3, ARFIP1, RASAL2, LDAF1, C1QTNF2, FER, HTR1B, PIK3CA, PHC3, MARVELD1, STK3, BTF3, LATS1,
STAG1, PCDHB11, HEY2, MEF2A, ARHGEF39, GNB4, FOXL1, TMEM47, MED13L, FBXO8, UNC45A, PPP2R5E, RABL6, ZFP36L1, DDB2, DIAPH2, ZNF343, PTPN21, DDX50, KLHL20, CRIM1, SLAIN2, PRRX2, NFAT5, MAFTRR,
TMSB15B, RBBP9, KIAA0319L, CASC18, KDSR, SETMAR, TRIM4, TAF2, RAP1B, AFG2A, DAAM1, SGMS1, ATRX, CALHM5, FGF13-AS1, LMNA, FBLIM1, SLC71A1, MAP7D3, SPATA2, MYOF, SIRT3, SMIM10, TENT5B, LRIG3,
MYH9, TIMP2, FMOD, ECD, SETBP1, C6orf136, MAML2, PDGFC, NUP54, ARL5A, C11orf96, HDX, RAB21, EPC2, F2R, NHS, C12orf75, MAP2K2, RAB3GAP1, TUSC2, GPNMB, EGFR, ENOX2, MANEA-DT, CSPG4,
ZNF395, SMAD2, SNORD21, FOXRED1, SCAF8, FZD1, NEMP1, ARHGAP1, TANC1, BLOC1S5, EXT1, RHBDD3, TMEM109, VPS13B, RYK, DPH6, CASP12, PPIG, PPP6R2, BICD2, RERGL, ZNF791, PCDHB7, CDH13, PARD3B,
DUSP11, KCTD20, OTULIN, LPP, SIN3A, SYNCRIP, RPS6KA6, FILIP1L, ANTKMT, MIDEAS, PRDM6, ANO1, MYLIP, NIPBL, FOXJ2, PXDC1, MTAP, SHPRH, SNORA59A, CPNE3, FANCE, SLC71A3P, TTC27, KMT5A, PNKD
